Organism: Rattus norvegicus
Source: miEAA, MNDR mature

microRNAs (73):
rno-miR-204-5p, rno-miR-30e-5p, rno-miR-451-3p, rno-miR-328a-3p, rno-miR-181a-1-3p, rno-miR-344a-3p, rno-miR-147, rno-miR-93-5p, rno-miR-665, rno-miR-210-3p, rno-miR-132-3p, rno-miR-1b, rno-miR-411-5p, rno-miR-342-3p, rno-miR-342-5p, rno-miR-144-5p, rno-miR-148a-3p, rno-miR-378a-5p, rno-miR-200b-5p, rno-miR-21-3p, rno-miR-3594-3p, rno-miR-30c-5p, rno-miR-337-5p, rno-miR-96-5p, rno-miR-1843b-5p,
rno-miR-484, rno-miR-150-5p, rno-miR-672-3p, rno-miR-181c-3p, rno-miR-770-5p, rno-miR-361-5p, rno-miR-140-5p, rno-miR-31a-5p, rno-miR-666-5p, rno-miR-30a-5p, rno-miR-409a-5p, rno-miR-126a-5p, rno-miR-192-5p, rno-miR-27a-3p, rno-miR-17-5p, rno-miR-28-5p, rno-miR-423-5p, rno-miR-708-3p, rno-miR-339-5p, rno-let-7f-5p, rno-miR-485-3p, rno-miR-379-5p, rno-miR-103-3p, rno-miR-92a-3p, rno-miR-212-5p,
rno-miR-487b-3p, rno-miR-668, rno-miR-330-3p, rno-miR-6319, rno-miR-139-5p, rno-miR-6329, rno-miR-3068-3p, rno-miR-148b-5p, rno-miR-182, rno-miR-532-3p, rno-miR-154-5p, rno-miR-183-5p, rno-miR-1193-3p, rno-miR-10a-5p, rno-miR-139-3p, rno-miR-218a-2-3p, rno-miR-429, rno-miR-1843a-3p, rno-miR-702-3p, rno-miR-29c-3p, rno-miR-1949, rno-miR-6216, rno-miR-7b

microRNA set: Traumatic brain injury
